Organism: Homo sapiens
Source: ChEA3 tissue library, all tissues
Content: genes co-expressed with the factor in samples of this tissue

Co-expressed genes (300):
NEUROD6, NFIB, TCF7, NFIA, BCL11A, ETS1, LEF1, CD6, ITK, IKZF1, AMER2, ZAP70, CD3E, CD5, PIK3IP1, CCDC88C, NLRC5, PRKCH, CD28, TMC8, CELF2, HECA, GVINP1, ATM, AKNA,
DGKA, CTB-133G6.1, CYTH1, CYLD, RUNX1T1, MARCHF6, TRABD2A, NLRC3, FYB1, SPOCK2, RP11-545E8.1, CAMK4, ANKRD44, RIPOR2, EVL, ARHGEF1, PTPRC, SOX11, OGA, RASA3, CD247, RBL2, ARHGAP45, STK4, MYT1L,
KLF2, IL7R, THEMIS, RASGRP2, CTD-2207O23.3, SOX5, SLC24A2, SLFN12L, ATXN7, BTN3A1, NLRP1, ZNF699, ITGAL, DOCK8, SUN2, RP11-686D22.10, JAK3, KIF21B, SOX4, RORA, UBASH3A, INPP4A, LRRTM4, CNOT6L, EEIG1,
GPR174, KAT6A, GCFC2, SLFN5, SEMA4D, CCR12P, CHMP7, PIK3CD, RASAL3, EPHA5, NKTR, CACNA1I, CARMIL2, HERC1, FYN, CTTNBP2, CDH7, CPNE6, AC013264.1, SETD1B, WIPF1, GIMAP5, TRAF3IP3, NUDT3, SYNRG,
TMC6, RASSF5, DOCK10, CD7, RNF213, TP53BP1, FGD3, LCOR, SNRK, RP11-212F11.1, RASGRP1, TAGAP, E2F3P1, SMCHD1, P2RY8, SSH2, TNRC6C, TRAT1, KCNQ3, IPCEF1, TTBK2, THSD7A, CARD11, PAG1, ZEB2,
IKZF3, CDC42SE1, TBC1D10C, CYFIP2, ZNF766, CHD3, ARHGAP30, GIMAP1, USP3, ITPKB, TNFRSF25, PGGHG, RESF1, CDKN1B, MECP2, DOCK11, ARL4C, RNF125, EPC1, ABCD2, DOCK2, RASGEF1B, TXNIP, OXNAD1, RP11-392A14.9,
ACAP1, MAP3K1, PCED1B, RBM33, CORO7, RASA2, PARP8, SEC63, PDE3B, KLF13, IL16, KLHL2, PDE7A, DCX, FMNL1, DEF6, DYRK2, AAK1, SATB1, JUNB, CCDC88B, TLDC2, IL10RA, PTBP2, PSD4,
STK38, SLC12A6, DENND1C, ABC13-47488600E17.1, SYNE2, TC2N, OSBPL9P4, GPRIN3, MYCBP2, AKAP13, SHISA2, ZBTB18, CREBBP, SORL1, RCAN3, RAPGEF6, GIMAP1-GIMAP5, BTN3A3, MLLT6, GPR156, SEPTIN1, LRCH4, AKT3, LRRC1, USP15,
GRIA1, ATP8B2, PITPNC1, TRAV38-2DV8, KDM2A, TMEM63A, FLT3LG, EPB41, CASP8, BTG1, TNFAIP3, RNF166, TRAV20, DENND2D, NYAP2, CRTC3, XPR1, ADCY7, KDM7A, STK17B, TRANK1, CLK1, ARHGAP4, CYTIP, BCL2,
KMT2E, DPYSL2, S1PR1, CORO1A, SELPLG, TRAV1-2, STAT5B, PSTPIP1, CFLAR, HELB, LAT, ZNF831, HECW1, STK10, ZBTB40, RNF44, RHOH, IFIT6P, KAT6B, LIMD2, KRT72, ZBP1, FAM117B, SMAP2, PCNX1,
MTND1P32, TRBC1, BICDL1, RP11-492I2.1, TMEM131L, ITGA4, ST6GAL2, HCLS1, FCMR, ADD2, MARF1, MBNL1, CLEC2D, HIVEP2, CNTNAP2, LNPEP, SPATA13, RELCH, LCP2, GIMAP4, NIN, BLTP1, FCHO1, AGTPBP1, RP11-1094M14.8,
TRBC2, CCR4, RC3H1, RP11-296O14.2, P2RY10, HLA-E, PRDM2, PGAP1, GZMM, BLMH, C3orf70, TBC1D24, ANKRD12, SLC46A2, ARID1A, HDAC4, ZNF101, ZBTB34, SH2D1A, KMT2A, CRLF3, LMO3, SMG1, SLA, RP11-697H9.5

Transcription factor: BCL11B (BCL11 transcription factor B)
